# MECOM (MDS1 and EVI1 complex locus)

Organism: Homo sapiens
Source: ChEA3 tissue library, breast
Content: genes co-expressed with the factor in samples of this tissue

Co-expressed genes (300):
CCDC13, PIPSL, RP11-814E24.1, PPIAL4G, AC073065.3, MROH7, ZNF585B, TCP11X1, AC008565.1, GABRA2, RP11-44M6.3, PDE10A, MYLK3, RNASE13, PKNOX2, ONECUT3, HHLA2, SEPTIN7P2, KCNJ15, RP11-641C17.4, DNAAF4, BORCS8, CFAP92, ZKSCAN3, RP1-274L7.4,
TRIM71, GABRR3, OR7E94P, C4BPB, CCT6B, ADGRF2P, AC109486.1, VWA7, HHLA1, PNPLA4, PACRGL, AC156455.2, TOGARAM2, KLHL33, HMGA2, TFPI, PDP2, TARM1, CMSS1, SLC5A12, AC017081.1, AC017081.3, RPLP0P2, GALR1, RP11-455G16.1,
GPR82, CASP10, GRAMD4P3, RBMS3, ARHGAP22, STK33, DDX10P2, ACBD7, DCDC1, OR11A1, GSG1, SCLY, ANKRD20A3P, ATP10B, LRTM3, RP11-648O15.1, TMEM231, DNAL1, AC007040.11, PAQR8, RP11-104H15.12, LYRM4, ZNF670-ZNF695, AF111168.1, BTBD19,
AGBL1, CHST9, PCDHA4, RP5-1000K24.2, SYT16, CA5A, KIR3DX1, KCNJ6, RP11-74M13.4, RP11-307A17.2, TCAF2, GOLGA6L2, IFT81, GRM2, STRIP2, GADL1, RP11-752P2.1, TMEM212, C4orf36, TMEM192, FGGY, TMCO5B, HTN3, MCF2L2, EYS,
EFCAB11, ZNF19, PARP11, RP11-169L17.3, TMEM236, WTIP, FNIP2, ADGRG4, ZNF383, HTN1, OLA1P3, AC004813.1, PPP5D1P, NAV3, CYB5R4, BDP1P, XKR4, TMEM116, SLC44A3-AS1, FOXD4L5, ABRAXAS1, XKR9, ALG11, ZNF519, CECR2,
HERC2P8, SPC25, CDKL3, MAS1, WASF1P1, DYNAP, ACSM2A, PPIP5K2, FGF13, AC092570.4, AC008072.1, SULT1B1, TTC34, AL023806.1, SV2B, TRDMT1, HERC2P5, ASB3, LST1, MSX1, PCSK5, RTKN2, IZUMO1, TMC1, CRYBB2P1,
ZFP37, GLIPR1L2, C1QTNF9, RP11-153M7.3, RNFT2, CCDC169, KLRD1, CCDC38, TNR, RP11-44F14.1, CDKL5, REXO1L1P, LIX1, FBXO48, HLA-V, HDAC9, EPPIN, AC079753.4, TVP23A, CSMD1, CDH8, TTL, KCTD19, ZNF826P, SKA1,
INO80C, FAM169BP, SLC6A5, AP005901.1, PREX2, AFG2A, PDE12, GNRHR2, AL136097.1, CTD-2311M21.2, C8orf34, CFAP69, RAD54L2, MTO1, MTND5P18, UNC80, LRRC69, CHST6, SLC16A10, KCNV1, SEC14L6, TRMT9B, WDR87, TBC1D32, ASPA,
UTS2B, CDH17, FAM153B, FAAP24, AGBL4, LCLAT1, UNC13C, C3orf62, DNAI4, ODF2L, IGFL4, PATE4, CCDC125, SEMA3D, OPRM1, COL28A1, CHRNA7, ZNF445, CABP1, ABCC9, ELOC, SAG, RP11-111M22.2, TPH2, TMC2,
FGF5, SLC7A14, PGM5P2, RPSAP48, DNTTIP2, ZNF440, CACNB4, CYB5R5, RP11-38O23.4, HAVCR2, RHEX, SCN3B, KSR2, CYP3A5, ALG9, FPGT-TNNI3K, DPY19L2P2, NUAK1, PARP15, ST3GAL2, ZNF347, SFTPB, SHISA9, CACNA1D, LRRC57,
CCDC90B, B3GALT1, HSD17B2, SULT1C5P, TDRD15, CORIN, ATP5F1AP10, ZNF493, SLFN12L, ELMOD1, WDPCP, MUC3A, CCDC122, MTRFR, ZNF850, CCDC144A, ACSM2B, ATP6V0A2, RP11-308D16.2, CA5B, ASRGL1, RPS6KA5, L2HGDH, SNX15, CFAP221,
FAM135B, CAPS2, IQCF3, TRPC6, ZNF225, BCO2, ANKRD20A19P, FCF1, HOXA10, ANKRD36BP2, CCDC180, FOXP2, RP11-536C10.3, LHX9, NYAP2, GINS3, LDHAL6CP, OPHN1, NPFFR1, ZNF396, KCNH5, FAM228B, ZNF765, BMPR1A, ZNF549
